Sorex raddei: curated Gene Ontology annotations
Source: UniProt-GOA
Evidence codes: ISS sequence or structural similarity

mitochondrial inner membrane (cellular component, GO:0005743)
- MT-CYB (Cytochrome b): located in, ISS
